# Sudan ebolavirus minor nucleoprotein (gene: VP30)

Organism: Homo sapiens
Source: Enrichr library Virus-Host PPI P-HIPSTer 2020
Set type: human proteins that interact, or are predicted to interact, with a virus or viral protein
Resource: http://phipster.org/

Genes (29):
SFN, GRB2, CDK2, UBC, ESR1, APP, HSPA8, YWHAE, EP300, YWHAH, ATM, STAT1, CSNK2A1, YWHAZ, SRC, NEDD8, BAG3, CUL1, NPM1, CUL4B, UBD, YWHAQ, STAT3, HSPA4, YWHAG,
GSK3B, APC, YWHAB, PLS3
